response to lead ion
Arabidopsis thaliana, Gene Ontology annotations

Any process that results in a change in state or activity of a cell or an organism (in terms of movement, secretion, enzyme production, gene expression, etc.) as a result of a lead ion stimulus.

Identifier: GO:0010288
Parent terms: is a response to metal ion
Child terms with annotated genes: cellular response to lead ion (1)
Aspect: biological process
Evidence codes: IEP expression pattern; IMP mutant phenotype

Genes annotated directly (5):
- AT5G06370 (NC domain-containing protein-like protein): involved in, IEP PMID:27335453; IMP PMID:27335453
- ACBP2 (acyl-CoA binding protein 2): acts upstream of or within, IEP PMID:18182029 | involved in, IEP PMID:18182029
- ABCB25 (ABC transporter of the mitochondrion 3): acts upstream of or within, IMP PMID:16461380
- ACBP1 (acyl-CoA binding protein 1): acts upstream of or within, IMP PMID:18182029 | involved in, IEP PMID:18182029
- AT5G26220 (ChaC-like family protein): acts upstream of or within, IEP PMID:15708574
